Meester-Loeys syndrome
Mus musculus, Alliance of Genome Resources disease annotations

A syndrome characterized by early-onset aortic aneurysm and dissection in hemizygous males and variable presentation from unaffected to fatal aortic dissection in heterozygous females, as well as facial dysmorphism, connective tissue anomalies, and features of Loeys-Dietz syndrome that has material basis in mutation in BGN on chromosome Xq28.

Identifier: DOID:0111861
Synonyms: MRLS
Parent terms: is a X-linked monogenic disease; is a syndrome
Evidence codes: IEA electronic annotation

Associated genes (1):
- Bgn (biglycan): implicated via orthology, IEA based on BGN (Hsa)
